Organism: Mus musculus
Source: UniBind robust binding sites (part 2 of 5)
Method: ChIP-seq peaks with a well-placed motif match, within 1000 bases of a transcription start site; from most of the collection's experiments

Genes with a site, most supported first, continued:
Usp34, Rel, ENSMUSG00000086725, Prorsd1, ENSMUSG00000085165, Mtif2, Slu7, Cyfip2, Mrnip, Sqstm1, Canx, Nhp2, Rad50, Lyrm7, Slc36a3os, Zfp672, Sh3bp5l, ENSMUSG00000098502, 4930412M03Rik, Srebf1, Pigl, Trpv2, Lrrc75a, Mmgt2, Cox10,
ENSMUSG00000087497, Rpl26, Slc25a35, Borcs6, ENSMUSG00000072809, Cntrob, Trappc1, Eif4a1, Txndc17, 4933427D14Rik, Gm57849, Med31, 4930563E22Rik, Ube2g1, Tsr1, Dph1, Ywhae, Dbil5, Gemin4, Traf4, Poldip2, Vma12, Nf1, Utp6, Crlf3,
Atad5, Tefm, 5730455P16Rik, Zfp207, Psmd11, C030013C21Rik, Slfn3, Aatf, Myo19, Pigw, Vmp1, Ptrh2, Cltc, ENSMUSG00000084796, Nme2, Kat7, Gm11520, Spop, Gngt2, Abi3, Snf8, Atp5mc1, Pnpo, Sp2, Snora21,
Rpl23, Fbxo47, Gm11630, Med1, Cdk12, Pgap3, Cdc6, Krt10, Odad4, Ghdc, Rundc1, Gm27029, Ptges3l, Nbr1, Hrob, Eftud2, Dnaaf19, Kif18b, ENSMUSG00000085733, Gosr2, C130046K22Rik, Kansl1, Itgb3, Mettl2, Snord104,
Gm22711, ENSMUSG00000105884, Pecam1, Polg2, Slc39a11, ENSMUSG00000085844, Slc25a19, Caskin2, Unc13d, Tmc8, Pgs1, Cyth1, Oxld1, Ccdc137, Hgs, Arl16, Dus1l, Dtnb, Itsn2, Gm3625, Hs1bp3, Wdr35, Ttc32, Odc1, Cpsf3,
ENSMUSG00000062352, Iah1, Taf1b, Cbll1, Hbp1, ENSMUSG00000095590, Mettl28, Srp54a, Mipol1, Prps1l3, Trappc6b, Gm49383, Klhdc1, Arf6, ENSMUSG00000052673, Arid4a, 3110056K07Rik, Slc38a6, Dcaf5, Sipa1l1, Riox1, Gm26571, Mideas, Ptgr2, Fam161b,
Coq6, Isca2, Npc2, Fcf1, Arel1, Tmed10, Gm47819, Fos, Batf, Irf2bpl, Sel1l, Golga5, ENSMUSG00000095174, Wars1, Wdr25, Ppp2r5c, Coa8, Bag5, Clba1, Cdca4, ENSMUSG00000103395, Ighv1-58, Sp4, Larp4b, Arid4b,
Rala, ENSMUSG00000113528, Yae1d1, Gm48778, Vps41, Elmo1, Zscan26, Gm11292, Gm22013, E2f3, Prpf4b, ENSMUSG00000113170, Sirt5, Tpmt, Kdm1b, Zfp169, ENSMUSG00000053181, Gm37238, Cks2, Syk, Thoc3, Rab24, Grk6, Hnrnpa0, Idnk,
Gm48295, Gm47918, Cdk20, ENSMUSG00000113696, Zfp759, Rsl1, Zfp748, 9430065F17Rik, ENSMUSG00000112964, Gm47469, ENSMUSG00000114554, Tmem167, Xrcc4, Ap3b1, Gm9776, Btf3, Gm9828, Tnpo1, Gtf2h2, Ccdc125, Pik3r1, Cd180, Cwc27, Srek1ip1, Depdc1b,
ENSMUSG00000090358, 4833420G17Rik, Tcstv4, Top2b, Mrps16, Anxa7, Ppp3cb, 1810062O18Rik, Usp54, Zswim8, Ppif, Arhgef3, Prkcd, Pbrm1, Gnl3, Uqcc5, Sh3bp5, Ankrd28, Gm49364, Psmc6, Wdhd1, Socs4, Gm49150, Tmem260, Hnrnpc,
Supt16, ENSMUSG00000097533, Chd8, Ngdn, Dcaf11, ENSMUSG00000053588, Psme1, Rnf31, Psme2, Mphosph8, Btf3-ps18, Cryl1, Eef1akmt1, 1700039M10Rik, Micu2, ENSMUSG00000097303, Dleu2, Hmbox1, Ints9, Extl3, Zfp395, Elp3, Bnip3l, Kctd9, Cdca2,
Chmp7, Fhip2b, Itm2b, Lcp1, ENSMUSG00000089733, Gtf2f2, Tdrd3, Fbxl3, Obi1, Tgds, Ttc33, ENSMUSG00000087532, Nup155, Lmbrd2, Skp2, Sub1, Myo10, Retreg1, Ropn1l, Gm49208, Vps13b, Zfp706, Gm26766, Azin1, Gm49077,
Dscc1, Zhx2, Tyw2, Efr3a, Sla, ENSMUSG00000116289, Slc45a4, ENSMUSG00000099034, Gfus, Ccdc166, Puf60, Fbxl6, Slc52a2, Ppp1r16a, Rpl8, Sh3bp1, Gm49510, Pla2g6, Apobec3, Grap2, Mrtfa, Xpnpep3, St13, L3mbtl2, Srebf2,
Parvg, Selenoo, Hdac10, Ncaph2, Lmf2, Twf1, Endou, Hdac7, Arf3, 4930578M01Rik, Cers5, Tmt1a, Galnt6, I730030J21Rik, Zfp740, Slc61a1, Pfdn5, Prr13, Pcbp2, Atp5mc2, Mir688, Zfp385a, Zfp597, Glyr1, Ubn1,
Alg1, Eef2kmt, Txndc11, Bfar, Pphln1-ps1, Mpv17l, Pdxdc1, Marf1, Dnm1l, Ppm1f, Ap2m1, Psmd2, Polr2h, Eif4a2, St6gal1, Lpp, Opa1, Senp5, Dynlt2b, Tfrc, Lrch3, Ccdc14, Adprh, ENSMUSG00000097576, B4galt4,
Gm49735, Zdhhc23, Spice1, Btla, Cep97, Rpl24, Gm28037, Tfg, Gm49604, 4930478L05Rik, Mir155hg, Synj1, Son, Gart, Morc3, Hlcs, Prdm15, ENSMUSG00000023795, Tmem242, Rsph3b, Gm49719, Tagap, Rsph3a, Gm1604a, ENSMUSG00000085705,
Fam120b, Zfp52, 9330136K24Rik, Zfp229, Zfp943, Zfp942, Zfp13, Pdpk1, E4f1, Zfp598, Mapk8ip3, Tsr3, Gnptg, Stub1, Wdr90, Pigq, Crebrf, Phf1, Cuta, ENSMUSG00000089622, Dhx16, Gnl1, Prr3, H2-T10, ENSMUSG00000092277,
Supt3, Spats1, Slc35b2, Pex39, Rpl7l1, Mrps10, Tbc1d5, Satb1, Zfp119a, Hdgfl2, Dpp9, Micos13, Khsrp, Gm17133, Ddx11, Rab12, Myl12b, Slc30a6, Yipf4, Gemin6, Ppm1b, 1110020A21Rik, Fbxo11, Foxn2, Ppp1r21,
Epc1, Wac, ENSMUSG00000117505, Rock1, Snrpd1, Rnf138, Slc25a46, ENSMUSG00000092124, Apc, Gm10548, Egr1, Yipf5, Rbm27, Gm4013, Pggt1b, Cep120, C330018D20Rik, Nedd4l, Sec11c, Hdhd2, Ark2n, ENSMUSG00000056682, Slc14a1, Ctdp1, Nfatc1,
Gm50424, Ppp6r3, Ndufs8, Slc29a2, Brms1, Rab1b, Pacs1, Sart1, ENSMUSG00000117959, Cfl1, Rnaseh2c, Sipa1, Malat1, Gm37376, Sf1, ENSMUSG00000079467, Rasgrp2, Esrra, Snora57, 1810009A15Rik, Mir5136, Gm49416, Tmem216, Vps37c, A430093F15Rik,
Patl1, Fam111a, Carnmt1, D030056L22Rik, Rfx3, Minpp1, Gm54639, Atad1, Ifit1bl1, Btaf1, Cpeb3, Zfp518a, Mir8092, Lcor, Pgam1, Got1, Chuk, Bloc1s2, Ldb1, Gsto2, Xpnpep1, Add3, Acsl5, Nanos1, Dennd10,
Csf2ra, Frmd4a, Upf2, Trdmt1, Mir7655, Msrb2, Apbb1ip, Tubb4b, C8g, Fbxw5, Qsox2, Snapc4, Gm13563, Sec16a, 0610009E02Rik, Surf2, Surf1, Vav2, Wdr5, Gm25541, Gm13421, Ntng2, Rapgef1, Nup188, Dolk,
Tor1b, Tor1a, Gpr107, D330023K18Rik, Bbln, Ptges2, Slc25a25, Phf19, Rab14, Gsn, Gm35202, Pdcl, Zbtb26, Psmb7, Arhgap15, Rbm43, Stam2, Ly75, Rbms1, Psmd14, Sp3os, Scrn3, Cirsr, ENSMUSG00000087176, Cwc22,
Itprid2, Dusp19, Nup35, Selenoh, P2rx3, Ssrp1, Spi1, Pex16, Traf6, Commd9, ENSMUSG00000085417, Kif18a, Lin7c, Aqr, Rad51, Vps18, Capn3, Tubgcp4, Zscan29, Mfap1b, Bloc1s6, Bloc1s6os, Fam227b, Atp8b4, Ckap2l,
Gm14023, ENSMUSG00000082044, Rassf2, Tasp1, Rbbp9, Dtd1, Naa20, Cfap61, Gzf1, Cst3, Nsfl1c, H13, Bcl2l1, Pdrg1, Tm9sf4, Tspyl3, Raly, Nfs1, Romo1, Dsn1, Rpn2, Mroh8, Manbal, Ctnnbl1, Tti1,
Rprd1b, Tomm34, Dnttip1, Wfdc3, Stau1, Ptpn1, Mocs3, Dpm1, ENSMUSG00000093752, Rae1, Zbp1, Atp5f1e, Rtel1, Uckl1, Prpf6, Rgs19, Pcmtd2, ENSMUSG00000088229, C030034L19Rik, ENSMUSG00000088004, Tbl1xr1, Tnik, Rpl22l1, ENSMUSG00000103827, Zfp639,
Mfn1, 6430590A07Rik, Supt20, Tsc22d2, Dhx36, Gmps, Tiparp, Plrg1, Gatb, ENSMUSG00000085527, ENSMUSG00000106508, Mettl25b, Isg20l2, Iqgap3, Ssr2, Ash1l, Dap3, Fdps, ENSMUSG00000105204, Slc50a1, Flad1, Ints3, S100a13, S100a1, Snx27,
Pogz, Prune1, Ctss, Ensa, H2ac18, Gm20634, ENSMUSG00000105610, Wars2, Mov10, St7l, Capza1, 2010016I18Rik, Lamtor5, Strip1, ENSMUSG00000078604, Sars1, Taf13, Rtca, Usp53, Mettl14, Egf, Rpl34, Gm42997, Tet2, Gm42567,
Cisd2, Nfkb1, Eif4e, Pdlim5, Gbp3, Sh3glb1, Znhit6, ENSMUSG00000105834, Ubxn2b, Sdcbp, Nsmaf, Parail, Pnisr, Ufl1, Rars2, Orc3, 4930509K18Rik, Fam219a, Dnai1, Gba2, Melk, 1700055D18Rik, Trmt10b, Tbc1d2, Erp44,
Invs, Nipsnap3b, Gm12596, Snx30, Prpf4, Cdc26, Wdr31, Akna, Kdm4c, ENSMUSG00000085482, ENSMUSG00000054351, Jak1, Mier1, Ttc4, Yipf1, Tut4, Cc2d1b, Gm12743, Faf1, Spata6, Cmpk1, Rad54l, Dmap1, Dph2, Ipo13,
Med8, Szt2, Ybx1, Gm37817, Zmpste24, Macf1, Yrdc, 1110065P20Rik, Thrap3, Zmym1, Zmym6, Tmem35b, Smim12, Rbbp4, Zbtb8os, Lck, Mir8119, Srsf4, Gmeb1, Atp5if1, Gm12999, Eya3, Rpa2, Nudc, Gpn2,
Rps6ka1, Rsrp1, Srrm1, Cnr2, Tmco4, Micos10, Szrd1, Zbtb17, Dnajc11, Acot7, A430005L14Rik, Dffb, Cep104, Lrrc47, Nadk, Ccnl2, Acap3, Pusl1, Dbf4, Slc25a40, Rsbn1l, Armc10, Fbxl13, Pmpcb, Psmc2,
Dnajc2, Tmub1, ENSMUSG00000105858, Rheb, Prkag2, Nom1, Cenpa, Agbl5, Ost4, Ift172, Gpn1, ENSMUSG00000107142, Pisd, Rnf4, Slc75a1, Htt, Trmt44, Acox3, Man2b2, Tmem128, Wdr1, Gm42555, Lcorl, Smim20, C030018K13Rik,
Wdr19, Nfxl1, Tec, Mob1b, Gm9958, Cdkl2, Uso1, Aff1, Abcg3, Tmem175, Gak, Chfr, Pgam5, Pus1, Usp30, 4930519G04Rik, Rnf10, Sirt4, Fbxw8, Drc10, Ddx54, Rita1, Ptpn11, Acad12, Atxn2,
P2rx4, Ogfod2, ENSMUSG00000085433, Pitpnm2, Dhx37, Gm43752, Zfp11, Baz1b, Fis1, Trim56, Ppp1r35, Zkscan1, Get4, Wipi2, Fbxl18, Eif2ak1, Tecpr1, Gm43267, Gm43150, Rfc3, Coxfa4, Samtor, Wasl, Pot1a, Hilpda,
Ube2h, 1700095J07Rik, Zc3hc1, Cyren, Cnot4, Zyx, Zfp398, Zfp746, Krabd3, Gm16630, Lrrc61, Gimap9, Gimap6, Ccdc126, Spmip4, Tax1bp1, Gm43966, Gars1, Nt5c3, Vmn1r4, Ppm1k, Smarcad1, Krcc1, Mir8112, Retsat,
Elmod3, ENSMUSG00000079511, Ccdc142, Dctn1, Stambp, Spr, 1600020E01Rik, Snrnp27, Gmcl1, Gm44036, Cnbp, ENSMUSG00000107798, Nr2c2, Arl6ip5, Setd5, Ogg1, Gm15492, Jagn1, Rpl32, Snora7a, Ninj2, Gm44148, M6pr, Cdca3, Usp5,
Lpar5, Tigar, Parp11, Itfg2, Smim10l1, Gpr19, 2810454H06Rik, Irag2, ENSMUSG00000087277, Gm44428, Cnot3, Mboat7, Leng8, D030047H15Rik, Rpl28, Zfp628, U2af2, Gm45133, Zfp787, Gm45841, Gm36371, Clcn4, Mir5620, Zfp606, Zfp110,
Rps5, Chmp2a, Ube2m, Inafm1, Ccdc9, Slc1a5, Calm3, Ccdc61, Opa3, Gm44698, Trappc6a, Bloc1s3, Gemin7, Clasrp, Clptm1, Gm44659, Zfp93, Irgq, Gm53033, Phldb3, Cic, B9d2, Sertad1, Zfp607b, Paf1,
Med29, Samd4b, Zfp84, Zfp790, Zfp420, Zfp568, Zfp14, 1700020L13Rik, Wdr62, Alkbh6, Rbm42, Fxyd5, Gramd1a, Cep89, Faap24, Zfp619, 2610021A01Rik, Akt1s1, Mir707, Mir150, ENSMUSG00000110279, Rpl13a, Cd37, Snrnp70, Bax,
Grwd1, ENSMUSG00000110020, Ldha, Tsg101, Tubgcp5, Nipa2, ENSMUSG00000087178, ENSMUSG00000109329, Lrrc28, Fanci, Gm21057, Cib1, Gdpgp1, Gm45014, ENSMUSG00000085080, Hikeshi, Picalm, Nars2, C230038L03Rik, Alg8, Uvrag, Gm45185, Arrb1, Coa4, Rrm1,
Trim68, Trim30a, Fhip1b, Taf10, Rpl27a, Snora3, Copb1, Rps15a, Arl6ip1, Gde1, Ccp110, Vps35l, ENSMUSG00000108979, Eef2k, Ubfd1, Ears2, Lcmt1, Katnip, Gtf3c1, Sh2b1, Ino80e, Hirip3, Tmem219, Kif22, Prr14,
Pgghg, Phrf1, Slc25a22, Tollip, Tssc4, Cars1, ENSMUSG00000086828, LTO1, Bc1, Stxbp2, Abhd13, Ankrd10, Mir7238, Tubgcp3, 4931415C17Rik, Atp7b, Alg11, Vps36, Ppp2cb, Ubxn8, Gtf2e2, ENSMUSG00000049476, Tnks, ENSMUSG00000054247, Frg1,
Ufsp2, Cfap96, Hmgb2, Tmem192, Psd3, Zfp930, Gmip, Klhl26, Uba52, Ssbp4, Mast3, Ocel1, Babam1, Zfp709, Tmem184c, Otud4, Ddx39a, Mir27a, Mir24-2, Mir23a, Gm26532, Mir3074-2, Yju2b, Trmt1, Wdr83,
Wdr83os, Snx20, Chd9, Bbs2, Psme3ip1, Rspry1, Polr2c, Katnb1, Setd6, Tk2, Carmil2, Pard6a, Acd, Thap11, Nfatc3, Slc7a6, Sntb2, Terf2, Mir7075, Cyb5b, Wwp2, Cmtr2, Ddx19a, Exosc6, Zfp1,
Cfdp1, Gabarapl2, Adat1, Cmc2, Cenpn, 1700030J22Rik, Map1lc3b, Slc7a5, ENSMUSG00000074052, Cyba, Gm45894, Chmp1a, Spata33, Ttc13, Coa6, Alkbh8, Kbtbd3, Aasdhppt, Dcun1d5, Tmem123, Mtmr2, Cep57, Cwc15, Cep295, Zfp266,
Fbxl12, Ubl5, Eif3g, Smarca4, Elof1, ENSMUSG00000111856, Acp5, Dpy19l1, Septin7, Aplp2, Stt3a, Gm26787, Ccdc15, Msantd2, Hmbs, Hyou1, ENSMUSG00000111088, Ddx6, Mpzl3, Gm48840, Pts, Gm47077, Ireb2, Psma4, AY074887,
Man2c1, Man2c1os, Ppcdc, Clk3, Gm5122, Hacd3, Mindy2, Rsl24d1, Eef1a1, Slc17a5, Dop1a, Cep70, Gm38327, Nck1, Mrpl3, Atp2c1, Dcaf1, Hemk1, Nprl2, Cyb561d2, Tusc2, Rbm6, Traip, Uba7, Gm20661,
Gmppb, Rnf123, Uqcrc1, Shisa5, Ccdc51, Tma7, Smarcc1, Setd2, Ccr4, Azi2, Rpsa, Eif1b, D830035M03Rik, Ano10, Tcaim, Zfp445, Sacm1l, Otud5, Slc35a2, Med14, Gm14634, Ddx3x, Uba1, Septin6, Ndufa1,
Rnf113a1, Utp14a, Enox2, Fmr1, ENSMUSG00000098736, Arhgap4, F8, Fundc2, Prrg1, Pola1, Eif2s3x, Yipf6, Snx12, Foxo4, Il2rg, ENSMUSG00000092463, Rps4x, Jpx, ENSMUSG00000099189, Rlim, 5530601H04Rik, Rbm41, Prps1, Psmd10, Atg4a,
Nxt2, Gnl3l, Phka2, Ctps2, Zrsr2, Siah1b, Gemin8, Gm15232, Msl3, Lypla1, Gm37988, Tcea1, ENSMUSG00000097797, Mybl1, Arfgef1, Tram2, Gm28287, Zfp451, ENSMUSG00000101223, Cnnm4, Actr1b, Mrpl30, Mitd1, Mrps9, Tex30,
Gm37242, Osgepl1, Asnsd1, Gm28551, Asdurf, Ankrd44, Maip1, Tyw5, Tmem237, ENSMUSG00000097573, Fzd7, Abi2, Rpe, Lancl1, Ctdsp1, Rnf25, Stk36, Cnppd1, Zfand2b, Gm28294, Sp100, Gm17017, Itm2c, ENSMUSG00000087538, Dis3l2,
Dusp28, Thap4, Atg4b, Fam174a, Bcl2, Tsn, Steap3, Zranb3, R3hdm1, Mcm6, Gm38140, Arl8a, Gm37759, Ddx59, 9230116N13Rik, ENSMUSG00000104509, Ivns1abp, Ncf2, C230024C17Rik, Tor3a, Zbtb37, Gas5, Gm26224, Dnm3, Mettl13,
Prrc2c, Gorab, Cd247, Gm37856, Gm37469, Uhmk1, 4930500M09Rik, B4galt3, Ufc1, Igsf9, Sdccag8, Cep170, Desi2, ENSMUSG00000103636, Coq8a, Mir6904, Tmem63a, Disp1, Eprs1, ENSMUSG00000097261, Gm38155, Rps6kc1, Flvcr1, Esr1, Ipcef1,
Zc3h12d, Utrn, Adat2, Pex3, Heca, Reps1, Mtfr2, ENSMUSG00000037535, ENSMUSG00000097352, Epb41l2, Arhgap18, Themis, Rnf146, Gm30698, Trmt11, Tube1, Fam229b, Gtf3c6, ENSMUSG00000065870, Snord3a, Afg1l, Ostm1, Pdss2, Mtres1, Crybg1,
Prdm1, Gopc, Gm47580, Gm47641, Ranbp2, Anapc16, Ascc1, Sar1a, ENSMUSG00000112581, Tysnd1, Herc4, ENSMUSG00000045391, Gm31763, Jmjd1c, Cdk1, Gm46234, Gstt3, Gm20441, Mif, Prmt2, Pcnt, Adarb1, Slx9, Cfap410, Trappc10,
Polrmt, Rnf126, Gamt, Dazap1, Uqcr11, Klf16, Abhd17a, Gm29093, Csnk1g2, Ap3d1, Mrpl54, Pip5k1c, Gm10778, Zfp873, Gm4924, Tcp11l2, Mterf2, Fbxo7, ENSMUSG00000097692, Nup37, Parpbp, Amdhd1, Ccdc38, ENSMUSG00000055108, Dusp6,
Rlig1, Tmem19, Gm31593, Cpsf6, Rap1b, Tbk1, Kics2, Mon2, Usp15, ENSMUSG00000099088, Gm4129, Ctdsp2, Cdk4, Arhgap9, R3hdm2, ENSMUSG00000040195, ENSMUSG00000087163, Rnf41, Esyt1, Gm29585, Rpl41, Cdk2, Dgka, Bloc1s1, Limk2,
Sf3a1, Ccdc157, Nf2, Xbp1, Pold2, Ykt6, Zmiz2, Myo1g, Plek, Pno1, Dnaaf10, Rab1a, Sertad2, Ugp2, Gm12043, Commd1, Commd1b, Papolg, ENSMUSG00000084769, Fancl, Cfap36, Acyp2, Rhbdf1, Mpg, Gm12148,
Itk, Ifi47, Maml1, N4bp3, D930048N14Rik, Trappc2b, Sar1b, Cdkl3, Ppp2ca, ENSMUSG00000093006, Mir7671, Irf1, Slc36a1, Mrpl22, Zfp692, Gm12258, Zkscan17, 4933439C10Rik, Med9, Med9os, Rasd1, Gid4, Atpaf2, Dhrs7b, Natd1,
Aldh3a2, Ncor1, ENSMUSG00000086674, Elac2, Pfas, Polr2a, Gps2, Med11, Camta2, Zfp3, C1qbp, Xaf1, Mybbp1a, Spns3, Mir22hg, Pitpna, Vps53, Fam222b, Ksr1, Cct6b, Zfp830, Lig3, Gm11423, Rad51d, Usp32,
Tubd1, Rps6kb1, Smg8, ENSMUSG00000095969, Supt4a, Mks1, Srsf1, Gm11508, Mrps23, Tmem100, Utp18, Mbtd1, Spag9, Rsad1, Acsf2, Mrpl27, Eme1, Phb1, Zfp652, Zfp652os, ENSMUSG00000085578, 4833417C18Rik, Gm11534, Scrn2, B230217C12Rik,
Gm12359, Casc3, Hap1, Rab5c, Stat5b, Stat5a, Mlx, Psmc3ip, Retreg3, Tubg1, Becn1, Brca1, Tmem106a, Etv4, G6pc3, Ubtf, Hexim2, Plekhm1, Map3k3, Gna13, Gm11696, Gm11674, Nat9, Slc38a12, Grb2,
Tmem94, Unk, Wbp2, Mrpl38, Mfsd11, Srsf2, Gm34418, Tmc6, 6030468B19Rik, Cbx8, Sgsh, Slc26a11, 0610009L18Rik, Actg1, Mir6935, Arhgdia, ENSMUSG00000102881, Alyref, Anapc11, Sirt7, Mir6936, Narf, Foxk2, Sf3b6, Wdcp,
Atad2b, Pum2, Ddx1, ENSMUSG00000113930, Rock2, Trappc12, Eipr1, Hectd1, Ppp2r3c, Prorp, Ralgapa1, ENSMUSG00000046747, ENSMUSG00000092949, Klhdc2, ENSMUSG00000099250, ENSMUSG00000105145, ENSMUSG00000105398, Atl1, Map4k5, Dhrs7, Ppm1a, Trmt5, Prkch, Ift43, Sptlc2,
Gtf2a1, Ptpn21, Itpk1, Lyset, Moap1, Glrx5, ENSMUSG00000113722, Gm16084, Slc25a29, Gm19605, Rcor1, Eif5, Mark3, 2810029C07Rik, Pld4, Ighv8-6, ENSMUSG00000094787, Lgals8, Psma2, Mrpl32, AW209491, Zkscan8, H4c9, Zfp322a, Hfe,
Ripor2, Acot13, Tdp2, Psmg4, ENSMUSG00000100760, ENSMUSG00000114665, Eef1e1, Jarid2, Sfxn1, Cltb, Zfp346, Lman2, Dok3, Tmed9, Ubqln1, Qng1, Slc35d2, Zfp595, Gm17039, Gm28044, Zfp953, Zfp429, Zfp729b, Tent4a, Srd5a1,
Nsun2, Med10, Cep72, Slf1, 2210408I21Rik, ENSMUSG00000089940, Rps23, Atg10, Zfyve16, Iqgap2, Bdp1, Smn1, Slc30a5, Srek1, ENSMUSG00000042590, Pde4d, Mir1904, Gm15287, Mocs2, Zbtb35, ENSMUSG00000099966, Vcl, Samd8, Gm26660, ENSMUSG00000104183,
Gm49616, Capn7, Wdfy4, Glud1, Shld2, Ccser2, Ghitm, Tspan14, Cdkn3, Dlgap5, Gm49342, Pnp, Mettl17, Gm49256, Oxa1l, Lrp10, Thtpa, Ap1g2, Tm9sf1, Gm49747, Gmpr2, Nedd8, Ripk3, Ift88, Zdhhc20,
Spata13, Kpna3, Ptk2b, Ppp2r2a, ENSMUSG00000114621, Polr3d, Mir320, Dok2, Gm30246, Ccdc122, Lacc1, Naa16, Kbtbd6, Elf1, Bora, Mzt1, Mir17hg, Abcc4, Stk24, Gpr18, Ggact, 4930594M22Rik, Rimoc1, Gm2093, Rictor,
Nadk2, Zfr, Golph3, 1810049J17Rik, Drosha, 6030458C11Rik, Otulin, Dap, Gm41300, Rrm2b, ENSMUSG00000115249, Gm8705, Atp6v1c1, Utp23, Ext1, Deptor, Mtbp, Mrpl13, Rnf139, Gm49356, Asap1, St3gal1, Ago2, ENSMUSG00000099958, Arc,
ENSMUSG00000101132, Gm37042, Sharpin, Maf1, Hsf1, Bop1, Dgat1, Vps28, 1110038F14Rik, Ift27, Ncf4, Il2rb, C1qtnf6, Rac2, Eif3l, Micall1, Polr2f, 1700088E04Rik, Dnal4, Tnrc6b, Adsl, Slc25a17, Zc3h7b, Desi1, Snu13,
Gm20324, Serhl, Pacsin2, Ttll1, Mcat, Tspo, Samm50, Siral2, Tubgcp6, Gxylt1, Zcrb1, Pphln1, Arid2, Slc38a1, Tmem106c, Itgb7, Myg1, Tarbp2, Pam16, Coro7, Hmox2, Nudt16l1, Gm16861, Anks3, Dnaaf8,
ENSMUSG00000087168, Pmm2, Tmem186, Zc3h7a, Cpped1, Ercc4, Parn, Ntan1, ENSMUSG00000099314, Mir484, Mcm4, Mzt2, Ube2l3, Ranbp1, Trmt2a, Cdc45, Ufd1, Hira, Mrpl40, B3gnt5, Eif4g1, Gm15651, Ccdc50, Acap2, Bdh1,
Gm15743, Tnk2, Umps, Gm15829, Hacd2, ENSMUSG00000116840, Lrrc58, Poglut1, 4932412D23Rik, Naa50, Atp6v1a, Rmp64, Cd96, ENSMUSG00000087066, Cd47, St3gal6, Zfp654, Cggbp1, Gbe1, D16Ertd472e, Gm49704, Urb1, Donson, Gm10785, Cryzl1,
Atp5po, ENSMUSG00000087190, Vps26c, Psmg1, B230307C23Rik, ENSMUSG00000097874, Scaf8, Gm21926, 3300005D01Rik, Snx9, Ezr, T2, 1700010I14Rik, Prkn, Pacrg, Acat2, Prdm9, Ppp2r1a, Gm49761, Gm50433, Zfp994, Gm7072, ENSMUSG00000098164, Zfp945, Hcfc1r1,
Thoc6, Abca3, Rnps1, D330041H03Rik, Pgp, Ndufb10, Msrb1, Meiob, Ift140, Cramp1, Ciao3, Wdr24, Capn15, 1700022N22Rik, Pgap6, Mrpl28, Axin1, Ggnbp1, Bak1, Snrpc, Gm49874, Mtch1, ENSMUSG00000117575, Rnf8, ENSMUSG00000098374,
ENSMUSG00000117376, Wdr4, Gm50103, Gm49999, Pdxk-ps, Zfp414, Hnrnpm, Kifc1, Rgl2, Pfdn6, Wdr46, B3galt4, Rps18, Vps52, ENSMUSG00000092512, AA388235, H2-DMb2, Btnl2, Lsm2, ENSMUSG00000073415, Csnk2b, Gpank1, Bag6, Atp6v1g2, Nfkbil1,
Atat1, Abcf1, ENSMUSG00000092368, H2-T22, Gm6034, Rpp21, Ppp1r11, H2-M3, Cd2ap, Nfkbie, Gtpbp2, Srf, Ubr2, Zfp959, Safb2, Safb, Dus3l, Gtf2f1, ENSMUSG00000109739, Fbxl17, Vapa, Ralbp1, ENSMUSG00000117335, Ankrd12, Ndc80,
Mettl4-ps1, Lbh, Rasgrp3, Strn, Heatr5b, Gpatch11, Cebpzos, Dhx57, Morn2, Srbd1, Calm2, ENSMUSG00000117361, Msh2, Zfp438, Ccny, Thoc1, Cabyr, Impact, Ss18, Gm50035, Mapre2, Zscan30, Galnt1, Tpgs2, AW554918,
Sap130, ENSMUSG00000089529, Mir6361, Cdc23, Cdc25c, ENSMUSG00000097755, Sting1, Dele1, 1700086O06Rik, Rnf14, Spry4, ENSMUSG00000118257, Tmed7, Eif1a, Smim3, Rbm22, ENSMUSG00000114210, Malt1, 4930546C10Rik, Smad4, Ska1, Ier3ip1, ENSMUSG00000117732, F830208F22Rik, Adnp2,
Rbfa, Slc66a2, Zfp236, Gm10524, 1810055G02Rik, Gm36608, ENSMUSG00000117739, Tcirg1, Ptprcap, Pold4, Ankrd13d, Pcx, Ccs, Ccdc87, Fibp, Gm31166, Map3k11, Pcnx3, Gm16538, Slc25a45, Pola2, Znhit2, Atg2a, Ehd1, Gm14963,
Map4k2, Gpr137, Bad, Dnajc4, Nxf1, Polr2g, Zbtb3, B3gat3, Gm50345, Gm47242, Ostf1, Nmrk1, Smc5, Ptar1, Zng1, Plpp6, Spata6l, Cdc37l1, Ak3, Jak2, Plgrkt, Ifit2, Sorbs1, Gm16027, Blnk,
Mrpl43, Twnk, Poll, Dpcd, Npm3, Gm15491, Oga, Gm50196, Nfkb2, Calhm2, Eif3a, Grk5, Mcm10, Echdc3, Celf2, Vim, ENSMUSG00000086340, Pdss1, ENSMUSG00000069136, Tprn, Paxx, Rabl6, Bmyc, Pmpca, Entr1,
Surf4, Stkld1, Mrps2, 6530402F18Rik, Odf2, Set, Crat, Qrfp, ENSMUSG00000050592, Uck1, Cdk9, Mir2861, Mir3960, Ttc16, Ptrh1, Mapkap1, Rpl35, Arpc5l, Cytip, Marchf7, Cfap210, Ssb, Ola1, Mtx2, Itga4,
Dnajc10, Zdhhc5, Celf1, Psmc3, Gm13778, Acp2, ENSMUSG00000086206, Cstpp1, Lmo2, Scg5, Srp14, Plcb2, Rpap1, Tyro3, Mapda, Lcmt2, Spata5l1, Zc3h6, Gm10762, Idh3b, Mrps26, 4930473A02Rik, Pank2, Polr3f, Dzank1,
Smim26, Kiz, Cd93, Apmap, Gins1, Tpx2, Commd7, Eif2s2, Ahcy, ENSMUSG00000109877, Mmp24os1, Uqcc1, Aar2, Ift52, Fitm2, ENSMUSG00000053353, Stk4, Ncoa5, Trp53rka, B4galt5, Nfatc2, Cass4, Prelid3b, Gmeb2, Zfp512b,
Tpd52, Impa1, Lrrcc1, ENSMUSG00000082766, ENSMUSG00000048106, Hps3, Prkci, Skil, Pik3ca, Ndufb5, Mrpl47, Dcun1d1, ENSMUSG00000085655, Mccc1, Mccc1os, Zfp267, Afg2a, Nudt6, Elf2, Rab33b, Gm38160, Cog6, ENSMUSG00000106553, Gm26850, Gfm1,
Ift80, Smc4, Etfdh, 4930579G24Rik, Ctso, Mnd1, Hdgf, Mrpl24, 1700113A16Rik, Glmp, Slc25a44, Mtx1, Muc1, Adam15, Pygo2, Pbxip1, Adar, Slc39a1, Dennd4b, Psmb4, Cers2, ENSMUSG00000093424, Aph1a, Otud7b, Ttf2,
Dclre1b, Ap4b1, Gm43064, Ptpn22, Lrig2, ENSMUSG00000105659, ENSMUSG00000104835, Ampd2, Gm12500, Dph5, A930005H10Rik, Agl, Arln, 4933405D12Rik, Lef1, Lef1os1, Ppa2, Gm43254, Cenpe, Ube2d3, 4930539J05Rik, Bank1, Mir1956, Pkn2, Gm43646,
Bcl10, Mcoln3, Spata1, Gng5, Usp33, Lyn, Rab2a, Chd7, Ndufaf6, Tmem67, Pip4p2, Ripk2, Tstd3, Fbxl4, Mms22l, Map3k7, ENSMUSG00000081592, Pnrc1, Zfp292, C9orf72, ENSMUSG00000084828, Rigi, Gm26049, Dcaf12, Dctn3,
Atosb, Rnf38, Polr1e, Trmo, Elp1, Abitram, E130308A19Rik, Pole3, 4933430I17Rik, Tlr4, Cdk5rap2, Cdkn2a, Gm12708, Leprot, Dnai4, Slc35d1, Scp2, Txndc12, Gm24045, C530005A16Rik, Ccdc163, Mmachc, ENSMUSG00000086417, ENSMUSG00000094405, Cdc20,
Foxj3, Ppt1, Trit1, Mycbp, Utp11, Gnl2, Dnali1, Snip1, Meaf6, Gm12932, Zc3h12a, Mrps15, Ago3, Zscan20, Yars1, S100pbp, Tmem234, Eif3i, Pef1, ENSMUSG00000077323, Gm28872, ENSMUSG00000081647, Stx12, Gm13033, Fam76a,
Fgr, Paqr7, Mtfr1l, Pnrc2, Fuca1, Zfp46, Usp48, ENSMUSG00000087943, ENSMUSG00000092909, Gm52956, Casp9, Pramel12, Ubiad1, Mtor, Exosc10, Tardbp, Ube4b, Park7, Zbtb48, Wrap73, Tnfrsf14, Fndc10, Ints11, Cptp, Noc2l,
Fam133b, Gm43017, Pex1, Rbm48, Gatad1, Tmem243, Gm29254, Fam185a, Ccdc146, Srpk2, Agap3, ENSMUSG00000104190, Abcf2, 2900005J15Rik, Gm43809, Ppp1cb, Gm43851, Mxd4, Tnip2, Rgs12, Sh3tc1, Zbtb49, Lyar, Cpeb2, ENSMUSG00000105459,
ENSMUSG00000029089, Tbc1d1, Smim14, Gm43552, ENSMUSG00000107195, Slain2, ENSMUSG00000052154, Scfd2, Fip1l1, Cep135, Srp72, Stap1, Ccng2, Hnrnpd, Enoph1, ENSMUSG00000105826, Lrrc8c, Zfp644, Gm28039, Gm22557, Glmn, Rpap2, Idua, Zfp605, Chek2,
Hscb, Srrd, Hps4, Selplg, Gm42797, Alkbh2, Mmab, Mvk, Gltp, Triap1, Gatc, ENSMUSG00000094377, Gcn1, Cit, Rfc5, ENSMUSG00000086075, Spring1, Rnft2, Naa25, Camkk2, Gm43684, Orai1, ENSMUSG00000106555, Gm15747, Ccdc62,
Vps37b, ENSMUSG00000106261, Arl6ip4, Kmt5a, Snrnp35, Atp6v0a2, Ubc, Gm10382, Mrps17, Tmem248, Gm6598, Tyw1, Rcc1l, B230377A18Rik, Gtf2ird2, Gm42885, Rfc2, Por, Ywhag, Orai2, Myl10, Ift22, Mrm2, Nudt1, Snx8,
Lfng, Gm43703, Actb, Zfp316, BC030343, Ints15, Gm42501, Daglb, Gm15708, Rnf6, Rpl21, D5Ertd605e, Pan3, ENSMUSG00000087647, Gm15408, ENSMUSG00000107271, Gm20488, Hsph1, Vps50, Rpa3, Umad1, Gm45062, Phf14, St7, Zfp800,
Irf5, Cep41, Exoc4, Gm1401, Bpgm, Agbl3, Tmem140, Ift56, Fmc1, Slc37a3, Mkrn1, Gm10244, Trbv1, Gm38276, Zfp777, ENSMUSG00000092928, Zfp862-ps, Gimap7, Gimap5, Skap2, Gm44077, Vopp1, Abcg2, Tigd2, Hpgds,
Rpia, Rnf103, Chmp3, ENSMUSG00000107406, Immt, Gm44771, Rnf181, Vamp8, Hk2, Pcgf1, Mogs, Bola3, Pcbp1, Nfu1, Slc41a3, Xpc, Lsm3, Slc6a6, Kbtbd8, ENSMUSG00000085413, Eogt, Gm44065, Brpf1, Gm43935, Creld1,
Vhl, Tamm41, Mkrn2, Mbd4, Ift122, Zfp239, Csgalnact2, Dcp1b, Fbxl14, Rad52, ENSMUSG00000097831, Atp6v1e1, Bcl2l13, Bid, Phc1, Lpcat3, Tapbpl, Tnfrsf1a, BC035044, Gm47861, Magohb, Gm44958, Crebl2, Dera, Itpr2,
Fgfr1op2, Ints13, Mrps35, Ccdc91, ENSMUSG00000072660, Ipo8, 2610017A05Rik, Amn1, Gm16306, Smim17, Zfp324, Selenow, Tmem160, Mypop, Qpctl, Snrpd2, Eml2, Mir330, Vasp, Relb, Tomm40, Nectin2, Zfp61, Xrcc1, Rps19,
Cd79a, Pou2f2, Pafah1b3, Lipe, 4732471J01Rik, Bckdha, Exosc5, Shkbp1, Prx, Akt2, Zfp850, Plekhg2, Hnrnpl, Zfp27, Mir7668, Capns1, Lin37, Psenen, U2af1l4, Gm49396, Cox6b1, Uba2, Gpi1, Garre1, Dpy19l3,
AI987944, Gm17102, Zfp141, Atf5, Nup62, Tbc1d17, Fuz, Scaf1, Prr12, Rps11, Plekha4, Dbp, Uevld, Zdhhc13, Prmt3, Fancf, Herc2, Gm34121, Atp10a, Tm2d3, Polg, ENSMUSG00000108599, Zfp710, Gm44851, Gm44899,
Zfand6, 2310010J17Rik, Ccdc90b, Rab30, Rsf1, Map6, Rab6a, Fam168a, Relt, ENSMUSG00000109171, Numa1, Rhog, Trim12c, Zfp143, ENSMUSG00000073867, Pik3c2a, ENSMUSG00000108461, Smg1, 4930583K01Rik, Gm45155, Gm23229, Itpripl2, Coq7, Cog7, Gm44987,
Spns1, Apobr, Sgf29, 2510046G10Rik, Ypel3, ENSMUSG00000055323, Aldoa, Taok2, Mylpf, Tbc1d10b, Sephs2, Gm44729, Zfp629, Setd1a, Stx4a, Tial1, Gm32816, Bub3, ENSMUSG00000109137, Uros, Bccip, Inpp5a, Echs1, Mtg1, Rnh1,
Mob2, Lsp1, Tspan32, Tnfrsf26, E230032D23Rik, Arhgef18, Snapc2, Cars2, Cdc16, Mcph1, 6820431F20Rik, Plat, Pomk, Fnta, Rnf170, Hook3, Gm45692, Eif4ebp1, Gsr, Eri1, Pcm1, Lrp2bp, Ankrd37, Snx25, Gm15634,
Fbxo8, Cep44, Sap30, Hpf1, Gm45242, Zfp781a, Gatad2a, Sugp1, Mau2, Arrdc2, Rpl18a, Abhd8, Jak3, Zfp961, Klf2, Calr3, 1700030K09Rik, Mmaa, ENSMUSG00000097174, Il27ra, Rfx1, C330011M18Rik, Gadd45gip1, Gcdh, Man2b1,
Itfg1, Phkb, N4bp1, Tent4b, Brd7, Cyld, Nup93, Nlrc5, ENSMUSG00000097194, Cmtm3, Pdp2, Cbfb, Tradd, Fbxl8, Dpep2, Pkd1l3, Vac14, Glg1, Kars1, Terf2ip, Sdr42e1, Mbtps1, Dnaaf1, Hsdl1, Taf1c,
Meak7, Mir7687, Cox4i1, Emc8, Gm27021, Cdt1, Spg7, Cdk10, Vps9d1, Zfp276, Nup133, Gm45890, Arv1, Egln1, Itgb1, Zfp1006, Cwf19l2, Fam76b, Sesn3, Taf1d, Mrpl4, Icam1, Pde4a, Dnm2, Ldlr,
ENSMUSG00000097155, Zfp653, Gm16845, Gm49318, Ecsit, Zfp809, Zfp810, Gm47772, St3gal4, Hyls1, Pate2, Slc37a2, Gm48081, Zfp202, Gramd1b, Hspa8, Rps25, Trappc4, Pafah1b2, Usp28, Sdhd, Timm8b, Gm37842, Gm47175, Cox5a,
Scamp2, Ulk3, Pml, Bbs4, Fem1b, Aagab, Iqch, Snapc5, Plekho2, Ciao2a, Bnip2, Gm28731, Rab27a, Lrrc1, Cilk1, Cyb5r4, Cep162, Pxylp1, Mrps22, Msl2, Nudt16, Acy1, Cish, Gm17040, Rhoa,
Tcta, Ip6k2, Celsr3, Pfkfb4, Gm38004, Trex1, Cdc25a, Ccrl2, Lrrfip2, ENSMUSG00000089718, Cmtm7, Tgfbr2, Cmc1, Gm17399, Gorasp1, Ttc21a, Xirp1, Sec22c, Ppp2r3d, Pqbp1, Timm17b, Usp11, Uxt, A230072C01Rik, Wdr44,
Slc25a5, Steep1, Nkap, Zbtb33, Sash3, Bcorl1, Zfp280c, Slc25a14, Rap2c, Vma21, Zfp275, ENSMUSG00000015290, Slc10a3, Gab3, Vbp1, Zc4h2, Igbp1, Pdzd11, Kif4, Taf1, 2810403D21Rik, Chm, Gla, Hnrnph2, Slc25a53

Transcription factor: Ets1 (Ets proto-oncogene 1, transcription factor)
